Organism: Homo sapiens
Source: MSigDB 2026.2.Hs, WikiPathways

Members (28):
YES1 H4C8 H4C5 H4C2 POU3F1 SOX15 SRRT WWTR1 H4C6 POU3F2 FGF4 H4C4 UTF1 SOX4 H4C3 H4C16 TEAD2 H4C14 H4C15 H4C13 H4C9 H4C11 SOX11 SOX12 SOX2
H4C1 H4C12 ZSCAN10

Gene list: WP_SOX_GENES_AND_THEIR_INFLUENCE_ON_NEUROGENESIS_AND_NEURODEVELOPMENTAL_DISORDERS
SOX genes and their influence on neurogenesis and neurodevelopmental disorders
Exact source: WP5568
